VC6
Caenorhabditis elegans, Alliance of Genome Resources curated wild-type expression

Hermaphrodite specific ventral cord motor neuron innervates vulval muscles and ventral body muscles

Identifier: WBbt:0004611
Parent terms: is a VC neuron

Genes expressed here (33):
- cdh-3 (Cadherin-3): (Nematoda Life Stage, in situ reporter) PMID:9012534
- ceh-100 (Homeobox domain-containing protein): (L4 larva Ce, expression assay) PMID:32814896
- ceh-20 (Homeobox protein ceh-20): (L4 larva Ce, expression assay) PMID:32814896
- ceh-21 (Homeobox protein ceh-21): (L4 larva Ce, in situ reporter) PMID:32814896
- ceh-30 (Homeobox protein ceh-30): (L4 larva Ce, in situ reporter) PMID:32814896
- ceh-38 (Homeobox protein ceh-38;One cut domain family member): (L4 larva Ce, in situ reporter) PMID:32814896
- ceh-39 (Homeobox protein ceh-39): (L4 larva Ce, in situ reporter) PMID:32814896
- ceh-41 (Homeobox domain-containing protein): (L4 larva Ce, in situ reporter) PMID:32814896
- ceh-44 (Homeobox protein cut-like ceh-44): (L4 larva Ce, expression assay) PMID:32814896
- ceh-48 (One cut domain family member): (L4 larva Ce, in situ reporter) PMID:32814896
- ceh-58 (Homeobox domain-containing protein): (L4 larva Ce, expression assay) PMID:32814896
- ceh-74 (Homeobox domain-containing protein): (L4 larva Ce, in situ reporter) PMID:32814896
- ceh-82 (Homeobox domain-containing protein): (L4 larva Ce, in situ reporter) PMID:32814896
- ceh-88 (Homeobox domain-containing protein): (L4 larva Ce, in situ reporter) PMID:32814896
- ceh-89 (Homeodomain-only protein): (L4 larva Ce, expression assay) PMID:32814896
- cho-1 (High-affinity choline transporter 1): (Nematoda Life Stage, in situ reporter) PMID:26705699
- coq-8 (Atypical kinase coq-8, mitochondrial): (Nematoda Life Stage, in situ reporter) PMID:16412698
- dsh-1 (DiSHevelled related): (Nematoda Life Stage, in situ reporter) PMID:21912529
- exc-7 (RRM domain-containing protein): (newly molted young adult hermaphrodite Ce, expression assay) PMID:32550450
- ida-1 (Receptor-type tyrosine-protein phosphatase-like ida-1): (Nematoda Life Stage, in situ reporter) PMID:15180830
- lin-11 (Protein lin-11): (Nematoda Life Stage, in situ reporter) PMID:24185352; (Nematoda Life Stage, in situ reporter) PMID:17237514; 1 more
- lin-39 (Homeobox protein lin-39): (L4 larva Ce, in situ reporter) PMID:32814896; (Nematoda Life Stage, in situ reporter) PMID:35226663
- lin-41 (Protein lin-41): (Nematoda Life Stage, expression assay) PMID:35622497
- mab-5 (Homeobox protein mab-5): (Nematoda Life Stage, in situ reporter) PMID:35226663; (L4 larva Ce, in situ reporter) PMID:32814896; 1 more
- nsy-7 (Transcription factor nsy-7): (L4 larva Ce, in situ reporter) PMID:32814896
- pag-3 (Zinc finger protein GFI1 homolog pag-3): (Nematoda Life Stage, immunohistochemistry) PMID:11923211
- prkl-1 (LIM zinc-binding domain-containing protein): (Nematoda Life Stage, in situ reporter) PMID:21912529
- unc-17 (Vesicular acetylcholine transporter unc-17): (Nematoda Life Stage, in situ reporter) PMID:26705699
- unc-4 (Homeobox protein unc-4): (L4 larva Ce, expression assay) PMID:32814896
- unc-62 (Homeobox protein unc-62): (L4 larva Ce, in situ reporter) PMID:32814896
- vab-7 (Homeobox protein vab-7): (L4 larva Ce, expression assay) PMID:32814896
- vang-1 (Vang-like protein): (Nematoda Life Stage, in situ reporter) PMID:21912529
- zag-1 (Zinc finger E-box-binding homeobox protein zag-1): (L4 larva Ce, in situ reporter) PMID:32814896
